Organism: Homo sapiens
Source: DIANA-TarBase v9 (part 1 of 2)

Genes raised by the microRNA, by Microarrays (2):
- STON2 (stonin 2)
- SNTG2 (syntrophin gamma 2)

Genes raised by the microRNA, by qPCR (1):
- VEGFA (vascular endothelial growth factor A)

Targets supported by HITS-CLIP (1843):
PPP2R5C, TRIM37, PSMA4, CCNA2, DYNC2H1, ACSL1, PDS5A, WIPI2, GSPT2, GRIA3, PNPT1, FBXO28, SEC11A, RALGAPB, LTA4H, PJA1, TGFBR1, ST3GAL5, RPL35, STK3, WDR44, DERPC, CDK2AP1, BACH2, ENSG00000276418,
MON2, CADM2, USP13, DHX9, GPR158, SH3GL2, SNAP91, RRM2B, ZZZ3, GABRA2, NUP214, UFL1, NKAP, TTBK2, ZC3H15, SETD5, BCAR1, ANKS1A, GRM3, SFXN1, GNAI1, CCDC169-SOHLH2, SPECC1, CHEK1, TRPM4,
BTBD8, CCNT2, INSR, GPRASP2, SARAF, TRAPPC8, ASPM, TLN1, CTR9, RBMS3, GHITM, CRBN, DNHD1, SLC12A2, ZFYVE1, NUTF2, SENP5, CHSY1, RIC1, GTF2I, FNDC3B, ENSG00000266086, SGK3, SLC31A1, IGSF8,
WNK2, PCSK7, NEXMIF, LDLRAD3, IRAG1, EIF4G2, EIF4A3, H3-3A, SLC12A6, CKAP5, PNPLA4, ESYT2, DDOST, RGS17, MEF2C, CPSF7, MAPK8, PHF20L1, CADPS, CLK1, LMBRD1, FANCI, DNAJA3, TBC1D22B, HPS3,
ARHGAP12, RBM23, SRGAP2, PANX1, SCAMP2, AKAP9, TBPL1, WDR47, PTPDC1, PLEKHA6, GPSM2, SLC3A2, SYNE1, EFNA5, SYT13, SDHA, IQSEC2, CAMK1D, DDN, PPFIA2, CRIM1, KCNH7, SLC30A7, ATP2B4, CTNND2,
ROR1, SYT4, PCDHGB6, PPM1E, ARHGAP35, CMIP, NAP1L3, HERC1, ACP2, SLC71A1, SYNCRIP, USP28, MARF1, E4F1, TRMT5, CDK8, XPO5, SLC38A2, KCND2, RBFOX1, ASAP2, ANKRD44, ABTB3, NDST2, PALS1,
CCT8, ZDHHC17, CSMD2, ARL16, IDH2, EMP1, PROK2, KCNJ6, ALMS1, CSMD1, CACNB4, METTL14, SEC24C, INTS6L, MIGA1, ABCC5, ZFAND3, NRAP, TOMM34, DNTTIP2, PSMD4, SPI1, NCAPD2, SPART, ACIN1,
AC005726.1, PTGS2, SMURF2, FZD8, DVL3, TMT1A, SCN2B, RCAN2, PTPN11, CYTH1, HACD3, CLCN3, CTDP1, DHX36, DCUN1D1, CTSA, TSPYL2, CACNA1C, PPM1A, RASGRF1, CDC123, DACH1, NRN1L, ZPR1, SMG1,
MCCC1, GUK1, STAB1, CDK12, ARID3A, ENPP1, MADD, CD24, FNIP1, ATL3, FUT9, ETS1, DENR, EIF4G1, CYBRD1, LDB2, TEAD1, SLC5A3, ARL8B, RYBP, EPB41L1, ABI3BP, TCTA, NSFL1C, YARS1,
IP6K2, TMEM63B, RALGPS2, CCDC50, TP53INP1, TBR1, CDK17, ATRNL1, SZT2, ENSG00000264187, FOSL2, MSANTD3-TMEFF1, ETF1, ATRX, NEGR1, TCP1, JPT2, KLHL31, CDKL2, RNF20, EYA3, SHROOM2, AMBRA1, SEC14L1, LYPD6,
NPAS2, DCLK2, ATP2B2, CHD9, ACO2, NAV2, CAND1, MAP3K1, GTF2A1, PTBP1, BMP2K, SP140L, TMEM59, GNAQ, BRD7, NABP1, GLO1, ACAD11, MFHAS1, ABCA3, UBE3B, EIF2A, MN1, TBC1D23, ERBB4,
ZMYND8, TMCO1, PTPN23, EMC6, ABCA2, SLK, HNRNPC, FLNC, MFSD8, BUB3, NSD1, TAOK3, UBA2, MAP3K4, RSRC1, VPS54, ARPC5L, FOXJ3, PEG10, GPHN, HDLBP, HNRNPA3, PAXIP1, CDK13, UBXN7,
SYNGAP1, RAP2A, MYO1D, ZNF704, ARPC1A, KPNA1, DUSP5, MAPT, GSTM3, CAMSAP2, ZSWIM6, NRBP1, FOXP1, SPRY4, KLHL9, SLC4A7, HSP90AA1, IGDCC4, GFPT2, DNMT1, SPTAN1, SERPING1, SEC24D, DMXL1, XRN2,
TM9SF3, OXR1, MRTFB, EHD2, ACVR1, SYK, STXBP5, RFTN2, SMARCAD1, ALDH6A1, SRPK1, GARRE1, ADARB1, COL1A1, GSK3B, BDP1, TATDN1, SPTBN1, CDH11, NAP1L1, ADH5, ENSG00000286001, EXOC8, SYNPR, FAXC,
ATP6AP1, ARFGEF2, TMEM131, ARB2A, POLE2, YWHAQ, LRRTM4, RPL6, ARHGEF17, SCYL3, UCHL1, GPATCH8, KPNA6, MTF1, UBAP2L, MINDY3, ARFGEF3, CSTF2T, KBTBD11-OT1, DNMBP, OLFM3, RALGPS1, NT5DC2, ASPH, INO80D,
IPO9, INSIG2, GABRB1, AFAP1, PITPNB, RAPGEF2, SUPT6H, RPF1, USP11, MSANTD4, HS6ST2, RSPO2, CSE1L, PDS5B, PRKACA, DBN1, RALGAPA1, HDAC2, PACRGL, DTNA, CALCOCO1, PWWP2A, HERC4, RIC8B, UGP2,
FMNL2, SLC24A2, ANKHD1, YOD1, PRP4K, FOXN3, SLITRK1, MYH10, ADGRB2, RNF34, DLGAP1, CELSR2, PPFIA1, LSM14A, GRHL1, GOLGB1, NOS1, ATP8B1, EDARADD, SMC3, LMO4, PGBD2, SASH1, LRRN2, BCOR,
ASH1L, NEK7, MACO1, ENSG00000285238, DENND4A, HCN1, PDHA1, KITLG, VCPIP1, EPHA4, TSPOAP1, YTHDF2, ANKRD12, ARLN, LAP3, NBEAL1, AJAP1, DDX46, ZBTB41, SRSF2, CNDP1, FAM171A1, SOHLH2, LIMCH1, SLC2A13,
GUCY1A2, SNTB1, DDB1, ASH2L, EMC1, NDEL1, SAP18, SGMS2, PPP2R5E, SPAG9, SCARB2, SMIM14, PHF20, NDN, DOCK9, ODC1, CHD6, CRY2, MYL2, DHX40, UBE2E1, DDX17, GBF1, KAT6B, EVA1C,
PPIH, KCNS2, ANLN, TET2, SLC25A44, HMG20A, HECTD4, GIT2, CEMIP, WDFY1, DAG1, NR1H2, KPNA5, USP47, YWHAG, ZMYM2, VEZF1, MBTPS2, CASTOR2, SEC16A, ZYX, SMCR8, FAT1, HIPK2, INVS,
SLC16A1, JDP2, CTNNA2, ARL4C, CEP57L1, NTRK3, DYRK2, PAM, NECAB1, ARNT, DNAJC13, FARSB, CACNB1, WAC, APBA1, GOLGA5, TMEM108, NFE2L2, CASQ1, GABRA1, VPS37B, SSBP2, GRK5, SEPHS1, KLHDC2,
BMPR2, ENY2, FNBP4, WNK1, PURA, ADAM23, ARHGAP29, TTF1, CLK3, SYT16, TIAM1, ANXA5, RAPGEF4, EPHB2, ENSG00000288564, PPIL1, ATG13, ADAM17, PIK3CB, RAI14, MCMBP, VPS13B, RNF44, SLC25A36, RPS15,
HERPUD2, HSPA1A, CAMSAP1, PSME4, KCNQ5, FZD3, RBPMS, ELK4, UBR5, COASY, SEC23IP, ENSG00000285245, ENSG00000289503, NRDC, BRWD3, RPL5, NIN, ME1, ENSG00000269307, HECA, PSMB1, COCH, ZFP37, DLC1, CHTF8,
NPM1, PCF11, TNR, UBE3C, YAP1, IGSF9B, SLC6A17, VPS8, WASHC3, CHD1, BAG6, RANBP2, CAPNS1, MET, SOS2, DNAJB1, PPP1R12B, PLCL1, APLP2, AHCYL1, IDE, RAB9B, MYRIP, KLHL3, BTAF1,
ARID5B, DOCK4, PIM1, TAOK1, CD53, HBP1, ANKIB1, TBCB, GRSF1, CNNM3, RASSF4, ANP32E, ACSL6, LPAR1, PRICKLE2, CCNB2, RHOA, ENSG00000259529, USO1, NLK, ARPIN-AP3S2, MED26, PLRG1, GPR19, SYN1,
SYT1, PDE3A, NEDD4L, ULK1, ZNF281, ZNF92, PRDX4, ACAT1, UBL7, PAN2, CD2BP2, TOGARAM1, ANKRD27, SGK1, KCNMB4, SON, RAD17, GABRG2, TIGAR, TMCC3, CIC, LYPLA1, PHC3, SIRT1, RPS6KA3,
HERC2, KDM3B, SLC12A5, ASXL2, NCOA6, CYLD, PDE12, MPP3, GNB1, PCNX1, DPYSL3, EIF2AK3, LANCL1, RETSAT, KANK1, TSHZ1, JAK1, REPS1, ZNF728, ATP6V1E1, RPS6KC1, AGFG1, NHSL1, KMT5A, COPA,
HMGB3, IFT57, RAB2B, HNRNPLL, PYGB, MAGED2, MAGI2, ITGA6, NDUFS8, DNAJB9, KTN1, BPTF, TRAPPC10, PLCG1, WDR45B, MAP4K4, MECOM, CREB1, TYW1, MARK1, ANK2, ALAS1, ENSG00000264324, ATR, FBXO25,
RIC8A, RAB10, NRGN, PUM2, SPATS2L, BCL2L1, LRRC41, MED17, ATG9A, YME1L1, APP, FAM199X, FBXW5, CEMIP2, CFAP20, ZNF148, GPALPP1, CTTNBP2NL, SECISBP2L, MARS1, CAPRIN1, DCAF10, KBTBD3, MAP1B, NUP155,
ADGRF5, PGGT1B, NLE1, VPS13C, FNBP1, FANCM, TSC2, FBXO32, TAF2, SANBR, TAFA2, BAZ2A, MORF4L1, NFATC3, TTC1, CCDC47, AKAP6, ATRN, VPS13D, UBE2E2, LPCAT3, RTCB, CREBRF, TFDP2, FBXW11,
TRIM2, SCN1A, SMARCC1, CACNA2D1, CAMK2A, DPP3, NIPBL, ZSWIM8, GRIA2, PSRC1, ETNK1, STK36, COMMD7, WASF3, ADAMTS9, MBTPS1, TBCEL, ENSG00000284292, SRF, CHMP2B, BIRC6, NRCAM, ANKRD52, SAMD4A, SERPINI1,
IVNS1ABP, RYR3, SF3B3, ZNF423, UBE2Q1, RNF170, ADD1, CENPX, VWF, CDH19, LPP, ENSG00000260342, MARCKSL1, TTC8, FURIN, RAC1, PPP4R3A, SEZ6L2, RAB11FIP2, CHST15, ZFC3H1, ZYG11B, NFATC4, CPEB3, FBN1,
RBM25, RNF11, QNG1, SYT11, GSPT1, MT-CYB, PDPK1, EMC10, YIPF4, UBR2, GABRB3, NCOA2, GABPB2, NUP43, TNFRSF21, POLDIP3, KIAA1549L, PTOV1, NUAK1, ZBTB24, FOXM1, BLVRA, SLC37A1, USP14, COPS4,
HK1, TBL3, ARPC5, WNK3, CACNA1E, PPIB, DNA2, XPO1, ITPR1, TRIO, RPL11, YWHAE, KLHL24, ANKRD40, NR2C2, PUS7, KLF3, FARS2, IL6ST, BBS10, TCAIM, DPP8, NAA15, PRRC2B, AOX1,
FYRD1, NONO, PLK2, ABCA5, KIAA0232, ZMYM4, SS18, BNIP3L, MAP1A, PTK2, C1orf56, CSNK1G3, POLG, SCN2A, ATXN7L1, ZBTB34, TMEM14A, ACOX1, STRN, GABPB1, GABRA3, ZMIZ1, AP3S2, CBR1, AP2A2,
ABCB7, DCHS2, ENSG00000273088, ADAM9, HECTD1, GATAD2B, ABLIM3, SFMBT2, CCT2, DOP1A, ATP8B2, WDR59, EIF3L, KMT2B, OTUD5, SNX4, TRPS1, PHIP, RNF141, MRPS28, RRP12, WDR7, MXD4, FBXW7, ZC3H11B,
IFFO2, OGDH, HGSNAT, PRKCE, FOXP2, SUSD1, USP48, CELF6, RHOBTB2, HEATR5B, KIAA1217, FAM135B, ANKRD34A, HEXIM1, EPHX4, IL15RA, LSM11, RWDD3, ALDH5A1, UBE2B, SPIDR, ARFGEF1, PHF21B, NCOR1, INPP4B,
TAOK2, LRRC28, PTPRD, BAG4, MLLT1, GAB2, NUCB2, PCLO, VIM, UGGT1, GNE, CSRNP1, FGD4, SYT14, CPA2, STARD7, ENSG00000282988, EPG5, LONRF3, WEE1, RSF1, HMGXB3, SORL1, CPEB2, FRYL,
MAP7D2, MAGEE1, NIPSNAP3B, SENP3, BLTP1, BCAT2, INTS14, LCOR, COL11A1, KLHL2, HELLS, HECW1, SAMD8, MED16, PKD2, STAT3, OSBPL8, BIVM, SIMC1, CCNL2, POC5, ETV5, SESN3, SLC35F5, SERPINE2,
NHSL2, HAPLN4, ENSG00000285708, LAMP2, PLXNA2, NUCB1, CBX1, TDRD3, ZHX3, AMD1, MAPK14, APTX, EIF3H, CHUK, PRNP, GPRC5B, IQGAP1, PNISR, EIF2AK4, H4C6, LEPROT, CDCA8, XIAP, UBA5, POLG2,
CDH10, BCL9, PHYHIPL, GLUD1, SRSF12, DGKG, EXT1, ZC3H4, CNOT7, TXNDC17, NXF1, ADAMTS1, KLF6, H3C4, LNPK, KIF11, NBEA, MAST3, NET1, IARS1, SENP3-EIF4A1, BRSK2, DCTN1, RPS15A, XRN1,
ASNSD1, HPCA, PALLD, DMD, OSER1, AP5M1, SLC35A3, DPP9, NCKIPSD, PRR3, FGF2, TRIM27, RFC2, C8orf44-SGK3, CDYL, GLE1, ZNF652, CITED2, KDM5B, ILK, KLHL5, PABPN1, PGK1, SHLD1, ANXA11,
BABAM1, METTL9, DHX30, ATP2B1, FYN, SYT3, HNRNPUL2, RUBCN, BCL6, MAT2A, EP400, ENSG00000198211, DTD2, CUL3, PGAP1, PHLDB2, SLC25A28, ZNF322, CTBP2, RSBN1, TADA2A, PDK2, ZNFX1, ATG2A, SRSF11,
DPAGT1, ZBED6, RND2, DSN1, DDX1, GRK2, CNKSR3, MED14, MCTS1, GAN, TXNIP, ENAH, RREB1, ABR, FTSJ3, TRAM1, NUP160, CDC42BPB, IGF1R, ENSG00000283201, HDAC4, ELOVL5, MTUS1, KANSL3, CEP350,
IPO7, SNIP1, DLK2, CNTNAP2, NUP54, ECPAS, MME, TXN, GNA12, ENSG00000289517, MAP2K6, MAPK10, MTMR1, SYNE2, ATP6V1H, UNC5D, RSRC2, PRKAR1A, DEK, ABCD3, LRP2, XYLT2, RBL1, THRAP3, SLC27A4,
DCP1A, SLAIN2, KCNC1, BACC1, DDR1, OGFOD1, MAGI1, ZC3H14, KIF13B, GLMP, MAP9, MSANTD7, AP3D1, EPN2, OLR1, RPS6KA6, TIMP2, SGTB, PLEKHA2, ATP6V0A1, PTPN18, ARK2N, ASXL1, SEL1L, CEBPG,
FBXW2, B4GALT5, SNAP47, IRS2, TBC1D12, TMEM164, KRT10, PTBP2, VAT1, ANKH, PARP3, ATAD2, RBSN, PSD3, NELFE, NOP2, SCYL1, SF3B1, TRIP11, POLR2B, PI4KA, HACL2, ANKRD28, CEP57, BHLHE41,
CACYBP, TSC1, ENSG00000283782, MATN3, TMEM184B, SLITRK3, DNM1L, XRCC5, NIFK, VSIG4, PDLIM5, MNAT1, ZNF768, GRAMD2B, RASGEF1B, KIF14, EIF5A2, STRN3, TBP, SET, KBTBD2, OSMR, LZTS2, ASMTL, UBE2V2,
KAT14, UTY, EPS15, RRM1, PTPRF, DNAJB14, CNTNAP1, RHBDF2, SMIM30, LATS2, MAST4, SYNM, MCOLN1, STIM1, FIG4, HAUS6, HTR2A, RAB7A, RIOX1, MAP3K5, RNASEH2B, TRPC5, ENSG00000272916, CRYZ, ATP6V1B2,
CSPP1, RAD50, PHB1, BMS1, ZKSCAN2, ERBIN, CACNG3, FAM168A, TRMT6, ADGRB3, GOLM1, MACF1, NBEAL2, FBXL17, CCDC6, ANK1, SETX, BAZ2B, FGF13, MRRF, COG2, PCDHGC4, AGO3, GULP1, SKI,
USP25, ABCG2, MCTP1, CYRIB, ZC3H12B, CRABP1, INTS10, LUC7L3, SERBP1, DIS3, AKAP10, NUDCD3, CPT1B, TNKS, UBE4A, SOX11, FAM131B, ARGLU1, GTF3C3, BCAN, CSRNP2, FAM177A1, TULP4, FRAS1, BCL7A,
FLYWCH1, ICE1, STAG1, FBL, KDM5A, B3GNT2, WDR74, GDAP1, HIF1A, NAT9, SMAP1, RETREG3, USP6NL, SEC24A, ERG, PLD6, ANKRD10, TRIP12, MYH11, SRGAP1, MICU1, SNURF, PTPRG, NAGS, PPP4R1,
TTN, TOX, GABBR1, ARID2, MTOR, MTDH, SPG11, ANK3, ATP13A1, PARP4, PPP6C, BCL2L2-PABPN1, WDR11, ZBTB33, FBXL18, CCDC117, STXBP5L, NPTX1, GAB1, SFT2D2, CCDC138, HID1, UTRN, PDXDC1, PRDM2,
TJP1, MAN2A2, PRORP, MAP2, IQCB1, BBX, SYNRG, COL4A5, HELZ, RTF2, TARDBP, RAB30, NFATC2, KLF7, HEATR1, SENP8, KLHL11, HTT, NPAT, COP1, CXCR4, GK5, KDELR1, ZEB2, DMAC2,
FRS2, GNPTAB, CBX3, SUDS3, ZBTB1, INPP5D, RHOBTB3, PAF1, MDGA1, CASP9, R3HDM1, B3GLCT, KDM3A, SSR3, EFHD2, CENPF, POGZ, SBNO1, APEH, SRCAP, IQSEC1, BFAR, LMO7, GALNT15, KLHDC10,
FRMD5, PJA2, UBE2J1, NPTN, TM9SF2, PAPOLA, UTP18, NOVA1, GCN1, EPAS1, RNF4, FNDC3A, UBE2I, PRRC2C, ZNF512B, POC1A, EDIL3, CSNK1G1, CNNM1, ACSL3, FRRS1, WWC2, LTN1, RNF31, NUMB,
DNAJC14, CORO1C, BCAP31, GNS, EPRS1, RALGDS, RASA1, PIKFYVE, PTPRN, SLC25A25, ZDHHC5, SIAH1, FLI1, STK38, BCL2L2, DAAM1, EGR1, CLASP2, ZFHX4, FUBP1, YEATS2, PDE7A, EFNB2, CLASP1, SLC22A23,
CENPN, LMNB2, SRSF10, PUM1, KRTCAP2, ENSG00000285542, ROBO1, MYLK, ACTN1, ENSG00000284057, UNC80, FNBP1L, MRPS18B, DEGS1, TEX10, CCT5, SRPRA, CREB3L1, ENSG00000288520, DKK3, PTPRZ1, ZNRF2, PRKAG2, PPP1R9A, ARPP19,
DNAJA1, MPDZ, ENSG00000286165, XPO6, PPIG, ECM1, KDM6B, SFMBT1, PI4KB, TMEM245, AP2A1, ZSCAN18, ZNF583, TSC22D2, SLC35G2, KIDINS220, PSMD6, JPH1, MARCHF5, APMAP, WDR33, CLSTN2, MGST3, ERAP1, FBXO30,
PLPPR5, CRTAP, VIRMA, DCAF6, DPP10, PRKDC, CLINT1, PHF8, PTPRM, ENSG00000289701, MMUT, NACC1, TRMT11, RBM15B, HECTD2, RBM26, PPT1, USP22, SMAD1, ATP11C, MRPS2, ACP1, AGAP2, SMARCC2, STRN4,
ATP9A, SLC35F6, TM2D2, VPS26B, KCNN2, SLC12A7, DDX23, USP38, ATF6, PIP4K2B, GDAP2, TUBA1B, CRIPT, ANKHD1-EIF4EBP3, FRY, AGL, ENSG00000258790, BRIX1, FAM50A, SUV39H2, NPHP3-ACAD11, TXNL4B, DROSHA, ORC2, SUZ12,
CHPT1, MDH2, C5orf15, RCOR3, CCT4, EIF4A1, EXOC5, BLTP2, WRAP73, EIF2S3B, NOB1, TET3, ZMYND19, EEA1, TSG101, NMT1, TTC21A, SIAH2, BTBD3, AGPAT1, COX10, ITPRIPL2, SEH1L, GAS7, GOLGA4,
KLF5, MYO5C, TRIM9, ANKRD26, BUB1B, ARHGEF11, ABI2, PRUNE1, CUL5, BTRC, SNX13, CDC42BPA, USP9Y, SNX8, MTMR9, UBE2H, ZFYVE9, FRK, ATF7-NPFF, RPS18, CBLL1, SLC9A6, ZNF638, MAGED1, DDX10,
PSMB4, EPHX2, SEC31A, ENSG00000283761, FAM13B, ZC3H6, HIVEP2, LRRK2, NALCN, HEXA, HIPK3, TM9SF4, TYRO3, HACD2, EHD1, ZFHX2, TBC1D10B, PCDH19, KLF11, BAIAP3, PHACTR2, ZNF532, BRAF, DEDD2, PGRMC2,
FAT3, ITSN1, RCAN3, CIZ1, NBR1, P2RY12, RNPC3, RBM14-RBM4, LRSAM1, RIOK1, GPD1, MSL2, PSMD11, TGIF1, RBM14, STIM2, CNOT6, EXOC6B, RASGRF2, SCN8A, NRF1, TMEM47, ILF3, OSBPL1A, SHLD2,
TBCE, EHF, DCLK1, ZSCAN32, TLCD4-RWDD3, PTPRR, USP33, H4C2, MOG, TPI1, ABHD2, NBAS, ARHGEF10, RANGRF, TIFA, RLF, KIAA1549, KLHL20, RELN, CAP1, GLI3, EEIG2, CMTR1, PLS1, WWP1,
IRS1, TACC1, PDGFRB, DDX18, PTBP3, PBRM1, BRD8, KALRN, ZBED1, AFG2B, MAPK6, SLC38A12, CNTFR, ENSG00000282034, MAP6, RSKR, INPP5F, PLEKHH1, TMOD1, MFN1, RYR2, CSMD3, PRRC2A, KIF18A, EIF1,
SOAT1, TRAPPC9, DPYSL5, USP3, TMEFF1, NECAB3, RPS19, SF3B2, ENSG00000288698, SEC22A, CDS2, SLMAP, CPLX2, PIAS1, ANKRD17, USP24, FRMD4A, RTN1, MBNL2, ZBTB7A, HNRNPR, MGAT5B, MAP7, SMARCA5, CASK,
RNF8, PIEZO2, PHACTR4, H2BC3, NDUFS1, ACVR2A, VWDE, DIP2C, HLF, PEX5L, PABPC1, SLC5A6, CC2D2A, ENOX1, DNM1, NDC1, EHMT2, GABRB2, NAA35, ZIC4, OGFRL1, SMAD7, RPN1, SPEN, LARS1,
PTPRN2, MLDHR, TTC3, ITGA1, GALC, DPY19L1, MED12, MYL12A, AUTS2, ENSG00000257390, WDR48, C2CD3, VAC14, PDCD11, KIF13A, CETN2, SLC43A3, LRP1, ATAD1, MON1A, LRPPRC, BTBD7, ENSG00000284820, ENSG00000286239, LRBA,
UBAP2, GJD2, LSM4, DOCK3, CNTN1, UBE2Z, TMEM135, ENSG00000260729, ATF7, MAPDA, ABCC1, TMEM117, DENND5A, MYH9, ZDHHC7, OPA1, RAPGEF5, TOMM70, E2F4, TP53BP1, EXOC4, ZNF529, CDH13, SRPX, RNF24,
DGKH, ATP8A1, CTAGE9, PIGX, SIK3, KIF20B, TOP2A, SORT1, STT3B, TNRC6B, FHL2, COL3A1, NUP205, CPSF1, ATP2C2, NCKAP1, ATG2B, ERMP1, TTL, SLC25A5, NCS1, CUL2, PRKCI, RBMXL1, MCM6,
ZNF10, SOWAHC, METTL17, HIBADH, MED13L, ADAM22, CBLN4, TTLL7, VSNL1, ENSG00000288637, TMEM35A, TBC1D2B, PPP4R3B, SYBU, KPNB1, CCNK, DUS4L-BCAP29, CYP2J2, NAPEPLD, DNAJC6, UBE2G1, ENSG00000272897, N4BP2, CBFA2T2, GTF2A2,
PPM1L, TTC21B, CDKL3, TMEM33, PHF3, CDKN2AIP, GABRA4, CPNE1, MYT1, INTS4, NSMF, ACOT8, TBL1XR1, ERGIC2, WDR26, CDK19, WIPF2, NIPA2

Targets supported by HITS-CLIP, Luciferase Reporter Assay, RNA-Seq (1):
COPS8

Targets supported by HITS-CLIP, Luciferase Reporter Assay, Western Blot, qPCR (1):
- SMAD4 (SMAD family member 4)

Targets supported by HITS-CLIP, Microarrays (139):
ACTL6B ACTN4 ADD3 AFDN AHDC1 AK9 AP2B1 ATF6B ATP11A B3GALT5 BAX BCLAF1 BRINP1 BSN CAPZB CCDC124 CCND1 CKB CNOT6L COG4 COL1A2 COL6A3 COL7A1 CREBL2 CYRIA
CYTH3 DDX3X DDX3Y DEDD DNLZ DOCK8 DST EBI3 EEF1A2 ENTREP3 FADS2 FASTKD2 FBXL4 FLCN FSCN1 FUS FXYD6 FZD2 GAD2 GAS2L1 GRB10 GRIK4 H4C4 HMBOX1 HSPA13
HSPG2 ITGA9 JMJD4 JUND KCNJ4 KCTD15 KIF5C KLF9 LAMB3 LAMTOR1 LFNG LRIG1 LRP5 LSM14B MAP4K3 MAPK8IP3 MATR3 MED12L MED18 MOGS MRPL2 MSL1 MTA2 MYOF MYOM1
NACAD NDUFB2 NFIA NFIX NFKBIL1 NPRL3 OSBPL3 PCGF5 PDIA3 PIANP PIGW PITX1 PLAAT3 PLEKHF2 PLXNB2 POLR2C POU3F2 PPP1CB PPP5C PRKAA1 PRR7 PRX PTCH1 PURB RARG
RASA3 RBBP5 RCBTB1 REV3L RFX7 RHOB RNF145 RORB SALL3 SCAND1 SDC1 SEC14L2 SEPTIN9 SLC43A2 SLC6A7 SLITRK4 SMARCD3 SOBP SOX4 SPRED2 SYT17 TAGLN3 TBC1D9 TFAM TGFBI
TLCD4 TMEM132A TNIK TOR1AIP1 TPPP TRIM23 TRIM8 TXNL1 WIZ ZBTB18 ZBTB47 ZCCHC14 ZFP36L2 ZNF385B

Targets supported by HITS-CLIP, Microarrays, PAR-CLIP (11):
SH3BP5L, ARHGAP5, ITGB4, DDHD1, YTHDC2, ORC5, SERPINB9, PTAR1, PLCXD1, CLOCK, HSPH1

Targets supported by HITS-CLIP, Microarrays, PAR-CLIP, RNA-Seq (1):
SLC10A3

Targets supported by HITS-CLIP, Microarrays, RNA-Seq (6):
MAN2A1, NUCKS1, POMK, SLC1A1, THBS1, TIMM17B

Targets supported by HITS-CLIP, PAR-CLIP (210):
ZNF626, MEF2A, UBE2W, SYNJ1, ZMPSTE24, ADAM10, ZFAND5, PPTC7, SLC25A3, ARL8A, KAT6A, RPL10A, FEM1C, MFSD2A, NOP10, SP1, HUWE1, TNPO2, CELF1, DYNC1H1, PCBP1, FHIP2A, ZNF318, ELF2, MBNL1,
MTPN, FSTL1, LNPEP, MSMO1, MARCHF6, C6orf120, DCBLD2, STAT5B, EML4, UBAP1, ZBTB44, SCAF11, SIRPA, PALM2AKAP2, FN1, RB1CC1, PTPN1, RC3H1, KHSRP, SERINC1, RNMT, ARID1A, GNL1, HYCC2, VTI1B,
ARIH1, TFG, ENPP4, HSPA4, MOB1A, SLC38A1, PICALM, PSME3, CELF2, REL, FLNA, DR1, PPP3CA, AKAP8L, SCAI, CLTC, SIPA1L1, BTF3, DLG1, UHMK1, TIPARP, MAP3K2, PPRC1, TFRC, POU2F1,
VAMP7, KBTBD6, ZNF518B, HMGCS1, NSL1, ATP5MC3, RNF111, HMGA2, ELF1, ZNF367, MTMR4, CERS2, PDZD2, PDIA6, PPIF, SRRM2, HNRNPD, NFAT5, PPP1R12A, TNFAIP3, ABL2, ACBD3, MTF2, MAML2, ARF6,
PHF14, AMZ2, TCERG1, UBN2, CHD7, FAM168B, CNOT1, ATM, DYRK1A, NUFIP2, ACTG1, YTHDF3, ARF1, ZFYVE26, RIF1, WDFY3, DCP2, SLC7A1, YWHAB, PLS3, CSNK1A1, RSBN1L, STAMBP, TOP1, DCAF12,
HAT1, RAF1, HIPK1, SAMD4B, RAB3GAP1, GPCPD1, KMT2D, ENO1, ASAP1, DHCR7, AFTPH, ANP32A, SHOC2, ZDHHC16, PGM1, SEC23A, ZNF724, H2AZ2, SPTY2D1, TAB3, AKIRIN1, MKNK2, ABL1, DSP, PTPN14,
MARCKS, USP19, CAPZA2, YLPM1, USP31, SUPT16H, WDHD1, COPS6, NFE2L1, ATP1A1, PHAF1, CSDE1, TCF4, KMT2A, NRIP1, AKAP11, TNPO1, CYB5B, NEMF, ARHGAP21, PSMD1, COPB1, CCAR1, MLEC, SRSF1,
SH3PXD2A, COG5, AASDHPPT, PPP2R5D, SLC25A11, LONRF1, GADD45A, STIL, TTLL12, AMIGO2, PRPF8, CAMTA1, PKN2, QKI, PPP1R11, ITSN2, PPM1D, DHX8, HSP90B1, PDZD8, ZNF107, TANC2, HYOU1, RC3H2, EFR3A,
DUSP4, UBXN1, VPS18, GNA13, TSPYL1, KMT2C, NR2F2, TRRAP, TXLNG, MYCBP2

Targets supported by HITS-CLIP, PAR-CLIP, RNA-Seq (4):
- AVL9 (AVL9 cell migration associated)
- ELAVL1 (ELAV like RNA binding protein 1)
- FAF2 (Fas associated factor family member 2)
- SHISA5 (shisa family member 5)

Targets supported by HITS-CLIP, PAR-CLIP, Western Blot (1):
- TRAF6 (TNF receptor associated factor 6)

Targets supported by HITS-CLIP, PAR-CLIP, qCLASH (1):
BTG2

Targets supported by HITS-CLIP, RNA-Seq (24):
CBX5, CMTM6, CUL4B, DENND5B, EPHA5, FLOT2, GALNT10, HAS2, KRT80, LIN7C, MINDY2, NOTCH2, NRAS, PGM2L1, POGLUT3, PRC1, PTPRJ, SAR1A, SCD, SIKE1, SLC2A3, SNRNP27, TMX1, YES1

Targets supported by HITS-CLIP, Western Blot (1):
- EGFR (epidermal growth factor receptor)

Targets supported by HITS-CLIP, qCLASH (7):
ZRANB1, MT-ATP6, MTHFD1, PHLPP1, CPSF6, NOMO1, CTC1

Targets supported by Luciferase Reporter Assay, Microarrays, RNA-Seq, Western Blot, qPCR (1):
- CARD10 (caspase recruitment domain family member 10)

Targets supported by Luciferase Reporter Assay, PAR-CLIP, RNA-Seq, Western Blot, qCLASH (1):
- IRAK1 (interleukin 1 receptor associated kinase 1)

Targets supported by Microarrays (2190):
A1BG, AADAC, ABCA4, ABCA7, ABCA8, ABCC3, ABCC8, ABCC9, ABHD11, ABHD13, ABHD16B, ABTB2, ACACB, ACADS, ACAN, ACCS, ACER1, ACHE, ACOT11, ACOX2, ACP5, ACRBP, ACSL4, ACSS1, ACTA1,
ACTG2, ACTL9, ACTN3, ACTR1B, ACTRT2, ADAD2, ADAM28, ADAMTS13, ADAMTS14, ADAMTS15, ADAMTS17, ADAMTS18, ADAMTS4, ADAMTS7, ADAMTSL2, ADAMTSL5, ADAP1, ADARB2, ADCK5, ADCY1, ADCY4, ADGRA1, ADGRB1, ADGRG6, ADRA2B,
ADSS1, AFP, AGAP4, AGBL4, AGPAT2, AGPAT3, AGPAT4, AGXT, AHSG, AIF1, AIFM2, AJM1, AK4, AKT2, ALDH1A2, ALDH1L1, ALDH3A1, ALDH8A1, ALDOC, ALG1, ALKBH7, ALOX5, ALPI, ALX3, ALX4,
AMBP, AMER1, AMER3, AMN, ANGPTL4, ANGPTL7, ANKMY1, ANKRD13C, ANKRD37, ANKS4B, ANO9, ANPEP, ANTKMT, ANXA2, ANXA6, AOAH, AP1S1, APC2, APH1A, APLN, APLNR, APOA4, APOC3, APOE, APOF,
APOL4, APPL1, APPL2, AQP10, AQP2, AQP5, AQR, ARF3, ARFGAP2, ARFRP1, ARHGAP18, ARHGAP23, ARHGAP25, ARHGAP27, ARHGAP28, ARHGDIG, ARHGEF16, ARHGEF4, ARID3B, ARID5A, ARL5C, ARMC5, ARMCX1, ARMH1, ARPIN,
ARPP21, ARRB1, ARRDC3, ARSL, ART1, ARTN, ASB11, ASB2, ASCL2, ASCL5, ASIP, ASL, ASPDH, ASPG, ASPHD1, ATAD3C, ATOX1, ATP10A, ATP2A2, ATP4A, ATP4B, ATP5F1D, ATP5ME, ATP6V1F, ATP6V1G3,
ATP8B3, ATXN7, AURKAIP1, AURKB, AVP, AVPR1A, AVPR2, AXIN2, AZIN2, AZU1, B3GNT6, B3GNT8, B4GALNT4, B4GAT1, BAG5, BAIAP2, BAMBI, BARX1, BATF, BBLN, BBOX1, BBS1, BCAS3, BCAS4, BCL2A1,
BCL7C, BDKRB2, BEGAIN, BEND6, BEST4, BFSP2, BIN1, BIRC7, BKGD, BLOC1S1, BMP1, BMP8B, BNIP3, BOK, BORCS6, BPIFB2, BRI3, BST2, BTBD17, BTBD2, BTN1A1, C10orf67, C12orf57, C14orf180, C16orf54,
C16orf89, C17orf67, C19orf33, C19orf81, C1orf122, C1orf21, C1QB, C1QTNF12, C1QTNF2, C1QTNF4, C20orf144, C21orf58, C2CD2, C2orf72, C3, C3orf22, C4BPA, C4BPB, C6orf118, C6orf132, C6orf47, C8A, C8orf58, C9, CA5A,
CAB39L, CABP2, CABP4, CACNA1A, CACNA1B, CACNA1D, CACNA1H, CACNA2D2, CACNG2, CACNG7, CACNG8, CADM4, CADPS2, CALD1, CALML5, CALML6, CALY, CAMK2B, CAMK2N2, CAMKK2, CAPG, CAPN8, CAPS, CARMIL2, CASKIN1,
CASP14, CASP8, CASQ2, CASZ1, CATSPERD, CBARP, CBLC, CBY2, CCDC136, CCDC140, CCDC154, CCDC167, CCDC177, CCDC185, CCDC187, CCDC24, CCDC28B, CCDC40, CCDC42, CCDC60, CCDC61, CCDC63, CCDC71L, CCDC9, CCDC9B,
CCIN, CCK, CCL17, CCL19, CCL20, CCL24, CCL27, CCN1, CCN2, CCN5, CCNE2, CCNL1, CCNQ, CCR9, CCS, CD151, CD1E, CD22, CD247, CD248, CD28, CD300A, CD320, CD40, CD52,
CD7, CD70, CD79A, CD79B, CD82, CD8A, CDC42, CDC42BPG, CDC42EP4, CDC42EP5, CDH15, CDH23, CDH4, CDH7, CDHR5, CDK18, CDK5R2, CDKN1C, CDKN2D, CDRT15, CDRT15L2, CDX4, CEACAM5, CEACAM6, CEBPZOS,
CELF4, CELSR1, CEMP1, CEND1, CENPC, CENPQ, CEP120, CERS4, CFAP44, CFAP52, CFAP53, CFC1, CFI, CFP, CHCHD1, CHCHD5, CHDH, CHFR, CHIA, CHLSN, CHMP4C, CHPF, CHRD, CHRDL2, CHRM4

microRNA: hsa-miR-146a-5p
